Organism: Caenorhabditis elegans
Source: WormEnrichr library GO Biological Process 2018
Set type: genes annotated to a Gene Ontology biological process

Genes (19):
bar-1, ced-1, ced-10, ced-12, ced-5, ced-6, ced-7, dsh-2, egl-20, gsk-3, hmp-2, mes-1, mig-14, mig-5, mom-1, mom-2, mom-5, src-1, wrm-1

Gene set: left/right axis specification (GO:0070986)
